Organism: Homo sapiens
Source: Harmonizome dataset PFOCR Pathway Figure Associations 2023
Set type: pathway

Genes (8):
- SMAD2 (SMAD family member 2)
- SMAD3 (SMAD family member 3)
- TLL1 (tolloid like 1)
- FSTL3 (follistatin like 3)
- ACVR2B (activin A receptor type 2B)
- LTBP3 (latent transforming growth factor beta binding protein 3)
- TLL2 (tolloid like 2)
- SMAD4 (SMAD family member 4)

Gene list: PMC3060380__F1
Myostatin activity and muscle growth (Pathway Figure Optical Character Recognition, )
Study: PMC3060380
Link: https://pfocr.wikipathways.org/figures/PMC3060380__F1.html
